DisGeNET Gene-Disease Associations
Organism: Homo sapiens
Source: Harmonizome
Gene-disease associations sourced from curated repositories, GWAS catalogues, animal models and the scientific literature

Bilateral Hydronephrosis: EXOC5, FRAS1, FREM2, KEAP1, NFE2L2, DYNLT2B
Extraocular Retinoblastoma: ABCB1, CRX, MYCN
  A retinoblastoma that has spread from the soft tissues surrounding the eye or to the optic nerve beyond the margin of resection to other parts of the body. (Human Disease Ontology, DOID_4656)
Cleft Uvula: GRHL3, SATB2, UBB
Mesomelic Dysplasia: AFF3, SHOX
Congenital Absence Of Uvula: FOXF2, NXN, ROR2, TBCK
Allergic Diarrhea: TSLP
Extragonadal Seminoma: SEM1
Carotid Artery Aneurysm: FGF2
Multiple Lentigines/Leopard Syndrome: PTPN11
Diverticulosis Of The Duodenum: PIGQ
Insulin Receptor, Defect In: HNF4A, INSR
Bronchial Adenocarcinoma: NFATC2
Abnormality Of Lower Lip: MBD5
  An abnormality of the lower lip. (Human Phenotype Ontology, HP_0000178)
Abnormal Oral Mucosa Morphology: DYNC2LI1, EDA, EVC, EVC2, GLI1, SAA1
Refractory Infantile Spasms: ARX, CRH, CRHR1, POMC
Aspergilloma: CAT, IL4I1, POMC
Acute Respiratory Tract Infection: ANKRD36, CNR2, MBL2, THBS1, TNF, TSHZ1
  An acute infection of the upper or lower respiratory tract. (Human Phenotype Ontology, HP_0011948)
Duplication 15Q11-Q13 Syndrome: UBE3A
Allergic Sinusitis: CD44
Irak4 Deficiency: IRAK4, MTA2, MYD88, SUMF2, TLR4
Cardiac Arrest In Children: CALM1, CALM2, CALM3, SLITRK1
Rete Testis Adenoma: MRGPRF, RBFOX2
Chronic Thyroiditis: TG, TGFB1
Pancreatic Toxicity: BTK, EGFR, PC, POLG, TNF
Sexual Sadism: FLT4, PKD2L1
Kallikrein Hypertension: KLK1, KLK4
Sulfoiduronate Sulfatase Deficiency: IDS
Neoplasms, Nerve Tissue: ENO2
Actinobacillus Infections: DEFB1
Alternating Exotropia: MTOR
